# Human papillomavirus type 92 E7

Organism: Homo sapiens
Source: Enrichr library Virus-Host PPI P-HIPSTer 2020
Set type: human proteins that interact, or are predicted to interact, with a virus or viral protein
Resource: http://phipster.org/

Genes (25):
ATM, BRCA1, DPPA5, EGFR, ELAVL1, ESR1, EZR, FN1, GRB2, ITGA4, MSN, RAD23B, RB1, RBL1, RBL2, SQSTM1, SRC, STAT1, STAT3, SUMO1, SUMO2, UBC, UBD, VARS1, VCAM1
